Organism: Homo sapiens
Source: miEAA, MNDR precursor

microRNAs (12):
- hsa-mir-124-3
- hsa-mir-1184-1
- hsa-mir-151a
- hsa-mir-1972-1
- hsa-mir-203a
- hsa-mir-664a
- hsa-mir-451a
- hsa-mir-509-1
- hsa-mir-371a
- hsa-mir-663a
- hsa-mir-124-2
- hsa-mir-486-1

microRNA set: Carcinoma Basal Cell
